Organism: Candida tropicalis MYA-3404
Source: Gene Ontology annotations
Aspect: biological process
Evidence codes: IEA electronic annotation

Genes annotated directly: acts upstream of or within, IEA (16):
ACC1 ACP1 ACP12 CEM1 DES1 ERG25 ERG251 ERG3 FAS1 FAS2 OLE1 OLE2 PPT2 SLD1 SPT23 SUR2

Further genes annotated to more specific terms (4):
CTRG_04781, FAD2, FAD3, LAB5

GO term: fatty acid biosynthetic process
The chemical reactions and pathways resulting in the formation of a fatty acid, any of the aliphatic monocarboxylic acids that can be liberated by hydrolysis from naturally occurring fats and oils. Fatty acids are predominantly straight-chain acids of 4 to 24 carbon atoms, which may be saturated or unsaturated; branched fatty acids and hydroxy fatty acids also occur, and very long chain acids of over 30 carbons are found in waxes.
Identifier: GO:0006633
Synonyms: fatty acid anabolism; fatty acid biosynthesis; fatty acid formation; fatty acid synthesis
Parent terms: is a fatty acid metabolic process; is a lipid biosynthetic process; is a monocarboxylic acid biosynthetic process
Child terms with annotated genes: unsaturated fatty acid biosynthetic process (4); lipoate biosynthetic process (2); fatty acid elongation (1); long-chain fatty acid biosynthetic process (1)
